rRNA methyltransferase activity
Caenorhabditis elegans, Gene Ontology annotations

Catalysis of the transfer of a methyl group from S-adenosyl-L-methionine to a nucleoside residue in an rRNA molecule. The methyl group can be transfered to the nucleobase or to the ribose group of the nucleoside.

Identifier: GO:0008649
Parent terms: is a RNA methyltransferase activity; is a S-adenosylmethionine-dependent methyltransferase activity; is a catalytic activity, acting on a rRNA
Child terms with annotated genes: rRNA (adenine) methyltransferase activity (5); rRNA (cytosine) methyltransferase activity (4); rRNA (guanine) methyltransferase activity (3); rRNA (uridine) methyltransferase activity (2); rRNA (pseudouridine) methyltransferase activity (1)
Aspect: molecular function
Evidence codes: IBA biological aspect of ancestor; IEA electronic annotation

Genes annotated directly (2):
- fib-1 (rRNA 2'-O-methyltransferase fibrillarin): enables, IBA
- H06I04.3 (Putative rRNA methyltransferase;rRNA methyltransferase): enables, IEA

Further genes annotated to more specific terms (13):
emg-1 nsun-5 C27F2.4 nsun-2 tfbm-1 nsun-4 E02H1.1 Y45F3A.9 metl-5 rrp-8 nsun-1 F45G2.9 F33A8.4
